Organism: Rattus norvegicus
Source: Gene Ontology annotations
Aspect: biological process
Evidence codes: IBA biological aspect of ancestor; IEA electronic annotation; ISO sequence orthology

Genes annotated directly (3):
- Fig4 (FIG4 phosphoinositide 5-phosphatase): involved in, ISO
- Vac14 (VAC14 component of PIKFYVE complex): involved in, IEA; ISO
- Pikfyve (phosphoinositide kinase, FYVE-type zinc finger containing): involved in, IBA; IEA; ISO

GO term: 1-phosphatidyl-1D-myo-inositol 3,5-bisphosphate metabolic process
The chemical reactions and pathways involving 1-phosphatidyl-1D-myo-inositol 3,5-bisphosphate.
Identifier: GO:1903100
Synonyms: 1-phosphatidyl-1D-myo-inositol 3,5-bisphosphate metabolism
Parent terms: is a glycerophospholipid metabolic process
